Set: GOBP_MRNA_BRANCH_SITE_RECOGNITION
Species: Mus musculus
Database: MSigDB 2026.2.Mm, GO biological process
Description: mRNA branch site recognition
Exact source: GO:0000348

Members (48):
Gm23022 Gm22451 Gm23118 Gm26105 Gm25007 Gm22970 Gm25560 Gm23628 Gm24763 Gm25052 Gm25887 Gm24623 Gm24666 Gm25106 Gm23744 Gm22073 Gm23517 Gm24764 Gm25202 Gm24037 Rnu12 Gm25813 Gm24840 Gm22423 Gm23206
Gm25360 Gm22984 Gm24525 Gm22958 Gm23260 Gm23502 Gm26256 Gm25475 Gm22973 Gm25703 Gm23661 Gm24497 Gm23788 Gm25939 Gm25259 Gm25572 Gm26108 Gm26316 Gm23907 Gm26020 Gm23345 Gm25783 Gm23887
